# atrioventricular valve development

Organism: Danio rerio
Source: ZFIN single-gene phenotypes, by affected structure or process
Aspect: biological process

The progression of the atrioventricular valve over time, from its formation to the mature structure.

Genes whose perturbation gives this phenotype (9):
- adap2 (ArfGAP with dual PH domains 2): (disrupted) AB + MO1-adap2 ZDB-PUB-140513-180
- dre-mir-21-2 (microRNA 21-2): (arrested) TL + MO1-dre-mir-21-2 ZDB-PUB-130422-1; (disrupted) AB + MO1-dre-mir-21-2 + MO3-dre-mir-21-2 ZDB-PUB-170624-11
- flt4 (fms related receptor tyrosine kinase 4): (disrupted) flt4<hu4602/hu4602> ZDB-PUB-200716-6
- fn1b (fibronectin 1b): (process quality) AB + MO3-fn1b ZDB-PUB-160526-6; (process quality) fn1b<sa553/sa553> ZDB-PUB-160526-6
- jupa (junction plakoglobin a): (disrupted) AB + MO1-jupa ZDB-PUB-090106-12
- klf2a (KLF transcription factor 2a): (process quality) klf2a<ig4/ig4>; rk8Tg; ubs3Tg ZDB-PUB-160526-6
- prss23 (serine protease 23): (disrupted) s843Tg + MO1-prss23 ZDB-PUB-121210-1
- tns1b (tensin 1b): (process quality) s843Tg + MO1-tns1b ZDB-PUB-150825-48; (process quality) s843Tg + MO2-tns1b ZDB-PUB-150825-48
- wtip (WT1 interacting protein): (decreased occurrence) AB + MO2-wtip ZDB-PUB-160804-11

Further genes annotated to more specific terms (18):
ccm2, cemip2, egr3, fzd9b, gata2a, has2, itga5, krit1, myh6, npnta, pdlim7, sox9b, spaw, tbx5a, tmsb4x, tnnt2a, ugdh, wnt9a

Identifier: GO:0003171
Synonyms: AV valve development
Parent terms: is a heart valve development
Child terms with annotated genes: atrioventricular valve morphogenesis (20)
